Organism: Candida parapsilosis CDC317
Source: Gene Ontology annotations
Aspect: biological process
Evidence codes: IEA electronic annotation

Genes annotated directly (2):
- ADE1 (phosphoribosylaminoimidazolesuccinocarboxamide synthase): acts upstream of or within, IEA
- ADE13 (adenylosuccinase): acts upstream of or within, IEA

Further genes annotated to more specific terms (13):
- CPAR2_600210 (uncharacterized protein)
- atp9 (ATP synthase subunit 9)
- CPAR2_211870 (AMP deaminase)
- ADE2 (phosphoribosylaminoimidazole carboxylase)
- ADE6 (phosphoribosylformylglycinamidine synthase)
- YNK1 (nucleoside diphosphate kinase)
- ADE12 (adenylosuccinate synthase)
- ADE17 (bifunctional phosphoribosylaminoimidazolecarboxamide formyltransferase/IMP cyclohydrolase)
- ATP2 (F1F0 ATP synthase subunit beta)
- ADE5,7 (bifunctional aminoimidazole ribotide synthase/glycinamide ribotide synthase)
- atp6 (ATP synthase subunit 6)
- APT1 (adenine phosphoribosyltransferase)
- atp8 (ATP synthase subunit 8)

GO term: purine ribonucleotide biosynthetic process
The chemical reactions and pathways resulting in the formation of a purine ribonucleotide, a compound consisting of ribonucleoside (a purine base linked to a ribose sugar) esterified with a phosphate group at either the 3' or 5'-hydroxyl group of the sugar.
Identifier: GO:0009152
Synonyms: purine ribonucleotide anabolism; purine ribonucleotide biosynthesis; purine ribonucleotide formation; purine ribonucleotide synthesis
Parent terms: is a purine nucleotide biosynthetic process; is a purine ribonucleotide metabolic process; is a ribonucleotide biosynthetic process
Child terms with annotated genes: AMP biosynthetic process (3); GTP biosynthetic process (1); IMP biosynthetic process (5); ATP biosynthetic process (5); purine ribonucleotide salvage (2)
